# regulation of programmed cell death (GO:0043067)

Organism: Mus musculus
Source: miEAA, GO Annotations indirect mature

microRNAs (67):
mmu-miR-34b-5p, mmu-miR-129-5p, mmu-miR-30a-5p, mmu-miR-15a-5p, mmu-miR-7214-5p, mmu-miR-7234-5p, mmu-miR-301b-3p, mmu-miR-384-5p, mmu-miR-181a-5p, mmu-miR-466f-3p, mmu-miR-3105-3p, mmu-miR-543-3p, mmu-miR-3066-5p, mmu-miR-335-3p, mmu-miR-466e-5p, mmu-miR-466d-5p, mmu-miR-223-3p, mmu-miR-684, mmu-miR-466k, mmu-miR-466l-5p, mmu-miR-497a-5p, mmu-miR-466p-5p, mmu-miR-466a-5p, mmu-miR-17-5p, mmu-miR-758-3p,
mmu-miR-3572-3p, mmu-miR-362-5p, mmu-miR-9-5p, mmu-miR-3105-5p, mmu-miR-22-3p, mmu-miR-485-5p, mmu-miR-210-3p, mmu-miR-654-3p, mmu-miR-34a-5p, mmu-miR-590-3p, mmu-miR-5110, mmu-miR-195a-5p, mmu-miR-340-5p, mmu-miR-467f, mmu-miR-881-3p, mmu-miR-329-5p, mmu-miR-466i-5p, mmu-miR-30b-5p, mmu-miR-7013-3p, mmu-miR-760-3p, mmu-miR-879-5p, mmu-miR-449a-5p, mmu-miR-16-5p, mmu-miR-451a, mmu-miR-3098-3p,
mmu-miR-30e-5p, mmu-miR-669c-3p, mmu-miR-150-5p, mmu-miR-3470a, mmu-miR-503-5p, mmu-miR-380-5p, mmu-miR-429-3p, mmu-miR-1962, mmu-miR-136-5p, mmu-miR-1187, mmu-miR-1904, mmu-miR-466q, mmu-miR-344g-3p, mmu-miR-30c-5p, mmu-miR-1950, mmu-miR-204-5p, mmu-miR-30d-5p
